Organism: Homo sapiens
Source: Harmonizome dataset HMDB Metabolites of Enzymes
Set type: metabolite
Association: protein-metabolite associations by manual literature curation
Measurement: association by literature curation

Genes (34):
- LIPA (lipase A, lysosomal acid type)
- APOA5 (apolipoprotein A5)
- PNLIP (pancreatic lipase)
- APOE (apolipoprotein E)
- MOGAT1 (monoacylglycerol O-acyltransferase 1)
- LIPC (lipase C, hepatic type)
- SLC27A1 (solute carrier family 27 member 1)
- P4HB (prolyl 4-hydroxylase subunit beta)
- PNLIPRP1 (pancreatic lipase related protein 1)
- CEL (carboxyl ester lipase)
- LIPG (lipase G, endothelial type)
- PNPLA4 (patatin like domain 4, phospholipase and triacylglycerol lipase)
- APOA4 (apolipoprotein A4)
- CETP (cholesteryl ester transfer protein)
- CPT1B (carnitine palmitoyltransferase 1B)
- APOA1 (apolipoprotein A1)
- APOB (apolipoprotein B)
- MOGAT2 (monoacylglycerol O-acyltransferase 2)
- DGAT1 (diacylglycerol O-acyltransferase 1)
- APOC3 (apolipoprotein C3)
- MOGAT3 (monoacylglycerol O-acyltransferase 3)
- LIPF (lipase F, gastric type)
- CPT2 (carnitine palmitoyltransferase 2)
- DGAT2 (diacylglycerol O-acyltransferase 2)
- PNPLA3 (patatin like domain 3, 1-acylglycerol-3-phosphate O-acyltransferase)
- CD36 (CD36 molecule (CD36 blood group))
- CES1 (carboxylesterase 1)
- LIPE (lipase E, hormone sensitive type)
- LPL (lipoprotein lipase)
- CPT1A (carnitine palmitoyltransferase 1A)
- PLB1 (phospholipase B1)
- MTTP (microsomal triglyceride transfer protein)
- PNLIPRP2 (pancreatic lipase related protein 2 (gene/pseudogene))
- MGLL (monoglyceride lipase)

Set: TG(18:1(9Z)/18:4(6Z,9Z,12Z,15Z)/22:6(4Z,7Z,10Z,13Z,16Z,19Z))
Link: http://www.hmdb.ca/metabolites/HMDB50199
